# MP_ABNORMAL_FECES_COMPOSITION

Organism: Mus musculus
Source: MSigDB 2026.2.Mm, Mammalian Phenotype Ontology

increase or decrease in the amount of compounds normally found in the feces (fat, protein etc) or presence of material not normally seen in the feces

Members (94):
- Clps (colipase, pancreatic)
- Mir139 (microRNA 139)
- Jak3 (Janus kinase 3)
- Gfus (GDP-L-fucose synthase)
- Lif (leukemia inhibitory factor)
- Ednrb (endothelin receptor type B)
- Nlrp6 (NLR family, pyrin domain containing 6)
- Jag1 (jagged 1)
- Dio1 (deiodinase, iodothyronine, type I)
- Reg3g (regenerating islet-derived 3 gamma)
- Tvp23b (trans-golgi network vesicle protein 23B)
- Myo5b (myosin VB)
- Cnnm4 (cyclin M4)
- Rad23b (RAD23 homolog B, nucleotide excision repair protein)
- Nfil3 (nuclear factor, interleukin 3, regulated)
- Trpv5 (transient receptor potential cation channel, subfamily V, member 5)
- Ncoa6 (nuclear receptor coactivator 6)
- Slc12a2 (solute carrier family 12, member 2)
- Slc10a1 (solute carrier family 10 (sodium/bile acid cotransporter family), member 1)
- Map3k8 (mitogen-activated protein kinase kinase kinase 8)
- Nkx2-3 (NK2 homeobox 3)
- Slc9a3 (solute carrier family 9 (sodium/hydrogen exchanger), member 3)
- Ffar3 (free fatty acid receptor 3)
- Nlrp9b (NLR family, pyrin domain containing 9B)
- Ret (ret proto-oncogene)
- Il2ra (interleukin 2 receptor, alpha chain)
- Gimap5 (GTPase, IMAP family member 5)
- Gpa33 (glycoprotein A33 transmembrane)
- Mlxipl (MLX interacting protein-like)
- Spta1 (spectrin alpha, erythrocytic 1)
- Lypd8 (LY6/PLAUR domain containing 8)
- Epcam (epithelial cell adhesion molecule)
- Foxp3 (forkhead box P3)
- Ptpn2 (protein tyrosine phosphatase, non-receptor type 2)
- Cyp8b1 (cytochrome P450, family 8, subfamily b, polypeptide 1)
- Slc26a3 (solute carrier family 26, member 3)
- Ace2 (angiotensin converting enzyme 2)
- Cacnb4 (calcium channel, voltage-dependent, beta 4 subunit)
- Pcsk1 (proprotein convertase subtilisin/kexin type 1)
- Pnlip (pancreatic lipase)
- Rab8a (RAB8A, member RAS oncogene family)
- Sgk3 (serum/glucocorticoid regulated kinase 3)
- Arv1 (ARV1 homolog, fatty acid homeostasis modulator)
- Pgm3 (phosphoglucomutase 3)
- Cyth3 (cytohesin 3)
- Slc10a2 (solute carrier family 10, member 2)
- Lipe (lipase E, hormone sensitive type)
- Muc2 (mucin 2)
- Cyp7a1 (cytochrome P450, family 7, subfamily a, polypeptide 1)
- Gsdmd (gasdermin D)
- Gucy2c (guanylate cyclase 2c)
- Kcne1 (potassium voltage-gated channel, Isk-related subfamily, member 1)
- Cyp2c70 (cytochrome P450, family 2, subfamily c, polypeptide 70)
- Enpp7 (ectonucleotide pyrophosphatase/phosphodiesterase 7)
- Muc13 (mucin 13, epithelial transmembrane)
- P2ry13 (purinergic receptor P2Y, G-protein coupled 13)
- Ppox (protoporphyrinogen oxidase)
- Reln (reelin)
- Misp (mitotic spindle positioning)
- Krt8 (keratin 8)
- Abcb4 (ATP-binding cassette, sub-family B member 4)
- Percc1 (proline and glutamate rich with coiled coil 1)
- Hoxa11os (homeobox A11, opposite strand)
- Apc (APC, WNT signaling pathway regulator)
- Slc51a (solute carrier family 51, alpha subunit)
- Prkdc (protein kinase, DNA activated, catalytic polypeptide)
- Entpd8 (ectonucleoside triphosphate diphosphohydrolase 8)
- Khdrbs2 (KH domain containing, RNA binding, signal transduction associated 2)
- Mmp7 (matrix metallopeptidase 7)
- Acot13 (acyl-CoA thioesterase 13)
- Eif2ak3 (eukaryotic translation initiation factor 2 alpha kinase 3)
- Cyp4f14 (cytochrome P450, family 4, subfamily f, polypeptide 14)
- Cd63 (CD63 antigen)
- Kcnma1 (potassium large conductance calcium-activated channel, subfamily M, alpha member 1)
- Cyp27a1 (cytochrome P450, family 27, subfamily a, polypeptide 1)
- Gnai2 (G protein subunit alpha i2)
- B3gnt6 (UDP-GlcNAc:betaGal beta-1,3-N-acetylglucosaminyltransferase 6)
- Ptprc (protein tyrosine phosphatase receptor type C)
- Ahr (aryl-hydrocarbon receptor)
- Abhd11 (abhydrolase domain containing 11)
- Vwf (Von Willebrand factor)
- Tnf (tumor necrosis factor)
- Ccr2 (C-C motif chemokine receptor 2)
- Elf3 (E74-like factor 3)
- Nfkb1 (nuclear factor of kappa light polypeptide gene enhancer in B cells 1, p105)
- Il2 (interleukin 2)
- Rnase4 (ribonuclease, RNase A family 4)
- Glp2r (glucagon-like peptide 2 receptor)
- Itpkb (inositol 1,4,5-trisphosphate 3-kinase B)
- Sar1b (secretion associated Ras related GTPase 1B)
- Dio2 (deiodinase, iodothyronine, type II)
- Abcb1a (ATP-binding cassette, sub-family B member 1A)
- Gatm (glycine amidinotransferase (L-arginine:glycine amidinotransferase))
- Gbp2b (guanylate binding protein 2b)

Exact source: MP:0003868
